Organism: Mus musculus
Source: miEAA, miRWalk GO mature

microRNAs (8):
mmu-miR-190a-5p, mmu-miR-181a-5p, mmu-let-7b-5p, mmu-miR-30e-5p, mmu-miR-297a-5p, mmu-miR-15a-5p, mmu-miR-340-5p, mmu-miR-7b-5p

microRNA set: GO0007051 spindle organization
